Organism: Homo sapiens
Source: DisGeNET, all sources
Class: Neoplastic Process

Score below 0.1, mostly text-mined (9):
FGFR2, CD274, AXL, CTLA4, NR3C1, KRAS, STMN1, HMGA2, MIR302A

Disease: Endometrial neoplasm malignant metastatic
UMLS: C0278801
